# Globus pallidus, external segment

Organism: Mus musculus (genes given as human orthologs)
Source: Harmonizome dataset Allen Brain Atlas Adult Mouse Brain Tissue Gene Expression Profiles
Set type: tissue
Association: gene-tissue associations by differential expression of gene across tissues
Measurement: gene expression by in situ hybridization

High expression (443):
RNF122, MEGF10, POLR1F, POLI, FRMD8, C19orf38, LZIC, MAGI3, NAPSA, TMOD2, OLIG1, PCDHB3, FREY1, NIPSNAP2, SLC25A26, IL5RA, REC114, CPNE5, OR6A2, AREL1, GPX1, GALNT6, MAPK8IP1, HEXB, LTV1,
TSPAN2, OTOS, SLC25A13, MRPS16, CSRP1, CRISP2, FBXL8, DBNDD2, TRIM35, INF2, IQGAP3, PRRT4, MYO15A, ITK, ACBD7, MAP2, CCDC116, NPEPL1, MYO1D, CCNJ, FBH1, BIRC7, RASSF10, SH3PXD2B, SLC25A27,
PARD3, WDR75, AURKC, WDR64, TCP11X2, NANOG, TMEM234, SLC35D3, ZNF189, SPSB2, SMAD4, MLLT10, SYCP1, ADCY5, NUDT2, AMBN, SYCE1, P4HB, DDX59, MME, SCIN, PHF14, DSTYK, DUSP29, SRA1,
GAMT, COPZ2, ADORA2A, PPP1R9A, FCGBP, PMEPA1, ANAPC16, HRAS, MEIOB, ARIH2, AFF3, KLF8, FFAR2, PDPK1, CLIC4, ELMOD1, MNX1, TDRP, OR5J2, MIA2, ZNF641, AKAP1, TBC1D8, SELPLG, CD80,
PHETA2, GNA12, TSSK3, BCR, RASGRP2, SPG7, SLC44A1, SMYD1, ARHGEF9, SMARCD3, MBD3, PYROXD2, MST1, SCFD2, CCDC33, GOLGA7, EIF2A, NRIP2, SENP2, SIX6, MBLAC2, SUN2, TMEM8B, DRD2, TRIQK,
RHOH, BBS10, TACR1, LSS, DLX6, PDE10A, FAM229B, PTTG1IP, CEBPD, RASD2, CUL2, RBSN, CPA3, SPN, GPR83, TMED7, ALG8, IRAK4, STRN, ITGA5, PIGB, PRXL2C, STK26, DCBLD2, IL27RA,
ACVR1C, KCNJ2, CCDC27, MYCBP, TSEN34, PJA2, LOC728637, OPN1SW, KCNA4, NPAT, TRIM65, GRIPAP1, ZP2, GPRIN3, LMO7, PIR, SCUBE3, KDM3A, SELENOW, C20orf173, CST3, C3orf70, SPAST, VEGFC, ACER1,
RIC8B, SEMA3E, OR10S1, ZDHHC9, TNNI1, MYRF, ORMDL2, ADARB2, SYNDIG1L, TOMM70, OR1L6, UCMA, BLTP2, ATAD2B, PBX1, SF3B5, PRRX1, SLC40A1, GBX1, ATP6V0A2, ZSWIM6, DRD1, SLC35E1, NPC2, OPALIN,
PPP1R2, SH3RF2, PAF1, ARHGAP23, BCL11B, GPR33, MCM4, CAPS2, PDYN, SLC23A1, ABCG1, KCNQ5, CD47, SLC35B4, XRN2, MTHFD2L, VRK1, SALL4, ACY1, GNAL, CLIP4, CWC22, METTL21C, MANEA, FLRT3,
HPCA, KLF14, TRMT2B, METTL16, SOWAHA, LOXL4, APLN, ZNF180, AASS, MEIS2, PPP1R16B, GAL3ST1, ANKZF1, CMTM2, RGS9, PKM, SGK2, ZNF473, COMT, ARB2A, DEPDC1B, RGS2, MAT2A, RTKN, WDR5,
TPRG1, TRIM59, NAGLU, ZBTB39, DZIP1L, ZCCHC24, KIZ, SRM, TSPOAP1, TESC, SLC16A13, WFDC5, CELA2A, CDK19, ZBTB17, ASPA, TMEM17, MED20, ESRRG, SLC2A13, LRRTM4, CHCT1, AMDHD1, IFTAP, ELFN1,
ST8SIA3, NR1I3, CLDN11, CRY1, ARAF, OR7C1, HOXC10, SLC31A2, ZNF595, RCE1, ISOC1, GPR6, TMEM120A, SGK1, MCHR1, CCL20, OR1B1, GPR88, MAN1A1, IFNG, LSMEM1, MSANTD3, UNC5B, SPEG, OR2T8,
SLK, TMEM11, NGFR, RCBTB1, ABCA13, CEP15, ACKR3, ACTA2, TPST1, CBR3, RAB31, ELP4, NFKBIB, SGMS2, GPA33, EPM2A, CHRM4, TET1, GATA3, BPTF, CYTH2, SDHC, FAAP20, SMPD3, SDCCAG8,
ERGIC2, IWS1, CHMP1B, OLIG2, TMEM164, MAP7, PPP1R14A, SCLY, SPOCK3, FOXI2, MBOAT1, SERPINA9, TMOD1, DDX20, RXFP2, ABCA9, MSC, PRKAR2B, NXPE4, MBTPS2, IGFALS, FGA, AQP5, TERT, ACTC1,
NUP93, BTBD6, CDC42EP2, ZKSCAN2, MFNG, ADGRG7, CLDN18, CACNG4, TBX19, PGM5, RASGRP4, DOCK10, APOL6, TRUB1, CXCR4, HUS1B, ANKRD40, FMC1, CDC42EP3, HTR1B, C6orf62, MGST2, SLC41A1, MOV10L1, TMEM88,
USH2A, RPS6KA5, PARD6A, SPC24, ENPP6, KLK9, MSANTD4, TNFAIP6, TMEM126B, INSYN2A, PIGM, C1QC, CATSPERB, GTF2A1, PLCL2, IKZF5, MIS18BP1, ITM2A, CLDN14, CIPC, SIX3, TRPC5, TMEM120B, MID1IP1, EVI2A,
BMPER, ADAD1, MRTFB, LHX6, ERCC5, TFEB, SYDE1, MCOLN2, RNF34, SPATA6, LARGE2, SLC28A1, SENP8, TCAF1, ELP6, PNLIPRP2, WDR17, CLCA2, RAB3D, ARHGDIB, TNFAIP3, SAP30BP, CPLANE2, ANKRD53, ABO,
SDF2L1, PLCXD3, SEMA3C, AZI2, LRRCC1, NDRG4, REG1B, GCM2, TBC1D13, USP48, SOX10, COL11A2, SERINC5, TDRD1, CLPX, LINGO3, GAD1, PLXNA2

Low expression (399):
SULT2B1, PCDHAC1, ADCYAP1, LYRM1, TRIB1, UAP1L1, TAS2R42, CXCR2, LCTL, ZNF778, RBPJ, EPHB3, NRN1, RBM4B, SCP2, CNRIP1, P3H1, PLA2G10, NOL4, MCCC1, IFNK, BOK, PCBD2, CETN3, PKD2L1,
LPAR5, SLC16A10, RNF144A, SLC60A2, USP15, KRCC1, VANGL2, TRMT11, PPIH, TMPRSS12, FCHO2, CFAP418, IL1R2, DPPA4, TCEA3, TESPA1, CNIH2, WFIKKN1, MAP3K20, HOXB6, NUBP2, BET1, CUL4B, HHAT, EIF3K,
C11orf86, GRM2, RASL12, NR1D1, NT5C1A, PRNP, TBC1D8B, SMOC1, CIB3, PRMT6, SULT1C3, KBTBD12, SCAMP4, POU2F3, GATA4, PLCE1, MRGPRG, HCK, TICRR, KLHL34, ORAI1, DET1, LATS1, EXOC6, CRYGN,
GBA1, MINPP1, DNAAF5, PCDHGB1, RABL3, FAM170B, CSNK1G2, LZTFL1, SLC67A2, LAMC2, PAK4, VWDE, C2orf42, DENND6A, SPEM2, SPEF1, DNAH9, SLAMF9, MTFP1, RBM17, SLC38A5, CCDC38, DPM3, EPPIN-WFDC6, WBP2NL,
DGKE, APOC2, SLAIN2, LRG1, CEBPG, PIK3AP1, ERC1, ARHGAP15, FANCD2OS, LOX, NUDCD2, KIRREL2, SARM1, ZNF711, ACOT9, PCSK2, IFT172, MAP2K2, DPM2, SLC35D1, TTN, FRMD6, BORCS5, CAMTA2, LCA5L,
CCNE2, TYMP, DNAJC5G, SLC61A1, BORCS7, TMED9, NTNG1, CCDC28B, MPL, OR52L1, SULT6B1, SLC5A1, SH3TC1, MYB, MOGAT1, MMP3, NXPH4, ARHGEF26, ALOX12B, UTP3, KCNJ6, LAT2, LMNA, PHOSPHO2, ZNF208,
CYP2E1, HMGCS2, PGC, AKR1D1, KIF12, PXMP4, ZDHHC19, IGFBP5, C16orf54, ABT1, RSPO2, PCDHA12, COL4A4, PAX9, CCL17, CASP14, ARID5B, UBE2I, EMG1, UNC13C, LETMD1, ANKEF1, CDC7, METAP1, NOAZFP,
DMTF1, GOLGA5, IRF7, CCR10, CDON, CHMP2B, TRAM2, APBA2, SUSD3, EDEM1, PAX2, KCNH7, COL5A1, ADAM33, SELL, MUSTN1, KLRG1, SLC7A13, ZNF518B, C5AR2, CTF1, CPSF4L, CEPT1, CAVIN2, ACTL7B,
HYLS1, PCDHGA6, NDUFB4, IGSF1, CUBN, FOLR2, STK40, NUFIP1, FBXO5, CACNA1G, SLC7A7, LAMC3, APOC4, FUT4, FASTKD5, METTL24, RSU1, GHRH, NEUROD1, PDIK1L, KCTD21, LOC100132146, SLC7A6OS, STK4, TOM1L1,
TMEM95, PPM1G, FTH1, NAPRT, USP21, CNOT4, SCARF2, TMED3, LGALS3BP, CCDC71L, P2RY10, ALKBH3, CASP2, NRG4, PUDP, RNF212, SMPX, EMILIN2, CRMP1, NTRK3, HORMAD1, DRC3, ROS1, BTN1A1, CYB5D1,
BEX3, SUSD2, PRIMPOL, VPS13B, SYT13, DNASE1L1, TGFB3, TNN, ZBTB18, CDH2, ALPG, PALM3, GRK4, SMG1, CDK2AP1, FANCC, SLC5A2, NIPA2, NPR2, CEP41, THRSP, DDX3X, MS4A7, DMRT2, TBX21,
GOLGA7B, SRP68, SHISA6, SPRR1A, SLC35F5, AQP9, PTS, SLC19A2, OR1D2, ATG7, COX4I2, SLFNL1, CELSR3, RD3, ENTR1, EFNA3, CHFR, HECW1, UNC119, PRMT7, EXOSC1, EDDM3B, PTRHD1, CDC26, CA8,
SLC25A24, KCNJ3, ETS1, ANKRD49, SH2D1A, SOWAHB, HAO1, AGRP, C2orf81, SNAP29, ARHGDIG, TOR1A, CLYBL, SI, ART4, ZNF2, DNAJC6, OR6N1, NTM, CYP4F8, VGLL1, RAB26, ADAMTS17, NFIB, RHBDF1,
IFT81, EEF1D, AIFM3, KRTDAP, TMIGD1, TBC1D23, CCS, ARRDC2, COL5A2, CIZ1, BTBD3, PSME3, PEA15, FAM217B, FAIM2, POLE2, UBQLNL, SMARCD2, DLX2, BARX2, ROCK1, PSMB4, KRABD3, TRAPPC2, RNF20,
SOCS3, GLIS3, PSMC2, DCUN1D4, SNX17, ART5, TAT, TBX6, DCP1B, NECTIN1, INTS12, PSMF1, CR1L, SLC38A4, TMEM185B, SNX11, SNX4, GLE1, MMP14, NTF4, NPDC1, FANCA, PRKAG3, LPCAT1, MAST4,
UBALD1, CHTF18, IRX4, ADAM18, CDH24, KDM6A, SNRPA1, DIS3, CDKN1A, ELP2, SLC38A7, SATB1, KRT40, NTN3, CDCA4, SLC9A9, KCNE3, NLRC3, RFX6, OTX1, C22orf23, DOHH, VSIG10, MAST1
